# Muscle-pericyte Cell

Organism: Homo sapiens
Source: Enrichr library Tabula Sapiens
Set type: marker genes of a cell type
Resource: https://tabula-sapiens-portal.ds.czbiohub.org/

Genes (100):
- ACTA2 (actin alpha 2, smooth muscle)
- ADAMTS1 (ADAM metallopeptidase with thrombospondin type 1 motif 1)
- ADAMTS4 (ADAM metallopeptidase with thrombospondin type 1 motif 4)
- ADIRF (adipogenesis regulatory factor)
- ATF3 (activating transcription factor 3)
- B2M (beta-2-microglobulin)
- C11orf96 (chromosome 11 open reading frame 96)
- CALD1 (caldesmon 1)
- CALM1 (calmodulin 1)
- CAV1 (caveolin 1)
- CCL2 (C-C motif chemokine ligand 2)
- CDKN1A (cyclin dependent kinase inhibitor 1A)
- CEBPD (CCAAT enhancer binding protein delta)
- COXFA4L2 (cytochrome c oxidase hypoxia associated subunit FA4L2)
- DDX5 (DEAD-box helicase 5)
- DNAJA1 (DnaJ heat shock protein family (Hsp40) member A1)
- DNAJB1 (DnaJ heat shock protein family (Hsp40) member B1)
- DSTN (destrin, actin depolymerizing factor)
- EEF1A1 (eukaryotic translation elongation factor 1 alpha 1)
- EGR1 (early growth response 1)
- EIF1 (eukaryotic translation initiation factor 1)
- EPAS1 (endothelial PAS domain protein 1)
- FABP4 (fatty acid binding protein 4)
- FAU (FAU ubiquitin like and ribosomal protein S30 fusion)
- FOS (Fos proto-oncogene, AP-1 transcription factor subunit)
- FOSB (FosB proto-oncogene, AP-1 transcription factor subunit)
- FTH1 (ferritin heavy chain 1)
- FTL (ferritin light chain)
- GADD45B (growth arrest and DNA damage inducible beta)
- H3-3B (H3.3 histone B)
- HNRNPA2B1 (heterogeneous nuclear ribonucleoprotein A2/B1)
- HSP90AA1 (heat shock protein 90 alpha family class A member 1)
- HSP90AB1 (heat shock protein 90 alpha family class B member 1)
- HSPA1A (heat shock protein family A (Hsp70) member 1A)
- HSPA1B (heat shock protein family A (Hsp70) member 1B)
- HSPA8 (heat shock protein family A (Hsp70) member 8)
- HSPB1 (heat shock protein family B (small) member 1)
- HSPD1 (heat shock protein family D (Hsp60) member 1)
- HSPH1 (heat shock protein family H (Hsp110) member 1)
- IFITM3 (interferon induced transmembrane protein 3)
- IGFBP5 (insulin like growth factor binding protein 5)
- IGFBP7 (insulin like growth factor binding protein 7)
- JUN (Jun proto-oncogene, AP-1 transcription factor subunit)
- JUND (JunD proto-oncogene, AP-1 transcription factor subunit)
- MT-ATP6 (mitochondrially encoded ATP synthase 6)
- MT-CO1 (mitochondrially encoded cytochrome c oxidase I)
- MT-CO2 (mitochondrially encoded cytochrome c oxidase II)
- MT-CO3 (mitochondrially encoded cytochrome c oxidase III)
- MT-CYB (mitochondrially encoded cytochrome b)
- MT-ND1 (mitochondrially encoded NADH dehydrogenase 1)
- MT-ND2 (mitochondrially encoded NADH dehydrogenase 2)
- MT-ND3 (mitochondrially encoded NADH dehydrogenase 3)
- MT-ND4 (mitochondrially encoded NADH dehydrogenase 4)
- MT-ND5 (mitochondrially encoded NADH dehydrogenase 5)
- MT1A (metallothionein 1A)
- MT1M (metallothionein 1M)
- MT2A (metallothionein 2A)
- MYL6 (myosin light chain 6)
- MYL9 (myosin light chain 9)
- NHERF2 (NHERF family PDZ scaffold protein 2)
- PTMA (prothymosin alpha)
- RGS5 (regulator of G protein signaling 5)
- RPL11 (ribosomal protein L11)
- RPL13A (ribosomal protein L13a)
- RPL19 (ribosomal protein L19)
- RPL3 (ribosomal protein L3)
- RPL30 (ribosomal protein L30)
- RPL32 (ribosomal protein L32)
- RPL34 (ribosomal protein L34)
- RPL37 (ribosomal protein L37)
- RPL37A (ribosomal protein L37a)
- RPL41 (ribosomal protein L41)
- RPL9 (ribosomal protein L9)
- RPLP1 (ribosomal protein lateral stalk subunit P1)
- RPLP2 (ribosomal protein lateral stalk subunit P2)
- RPS11 (ribosomal protein S11)
- RPS14 (ribosomal protein S14)
- RPS18 (ribosomal protein S18)
- RPS19 (ribosomal protein S19)
- RPS23 (ribosomal protein S23)
- RPS24 (ribosomal protein S24)
- RPS27 (ribosomal protein S27)
- RPS27A (ribosomal protein S27a)
- RPS28 (ribosomal protein S28)
- RPS4X (ribosomal protein S4 X-linked)
- RPS6 (ribosomal protein S6)
- RPS8 (ribosomal protein S8)
- SOCS3 (suppressor of cytokine signaling 3)
- SPARCL1 (SPARC like 1)
- TAGLN (transgelin)
- TIMP3 (TIMP metallopeptidase inhibitor 3)
- TMSB10 (thymosin beta 10)
- TMSB4X (thymosin beta 4 X-linked)
- TPM1 (tropomyosin 1)
- TPM2 (tropomyosin 2)
- TPT1 (tumor protein, translationally-controlled 1)
- UBB (ubiquitin B)
- VIM (vimentin)
- YBX3 (Y-box binding protein 3)
- ZFP36 (ZFP36 zinc finger CCCH-type)
